Set: extents
Species: Homo sapiens
Database: Harmonizome dataset GeneRIF Biological Term Annotations
Set type: biological term
Association: gene-biological term associations from literature-supported statements describing functions of genes
Measurement: association by literature curation

Genes (13):
ABCA1, CASP1, CASP14, EIF4G1, HLA-A, HLCS, IFI16, MAPT, PRNP, SMAD2, SMAD3, SMAD4, TFPI2
